Organism: Homo sapiens
Source: Harmonizome dataset Roadmap Epigenomics Histone Modification Site Profiles
Set type: histone modification site profile
Association: gene-histone modification site profile associations by modification of histone near gene in cell or tissue
Measurement: histone DNA-binding by ChIP-seq

Genes (202):
MIR331, SNX29P1, SNORD88B, SNORD105B, PAXBP1, SPART, MIR185, SNORD53, SNORD116-2, MIR548K, MIR186, MIR3941, KDM6B, GARIN6, SNORD22, SNORA50A, SNORA70B, KCNJ14, NAPSB, MIR4766, COLEC11, LOC401320, DBIL5P2, MIR3064, MIR942,
LCOR, GHRLOS, MIR2467, CBY3, MIR380, MIR377, C1QTNF3, PMS2CL, LPAR6, MIR4673, MIR711, SNORA70, HAR1A, BIVM-ERCC5, RAB41, TAS2R60, MIR3130-2, MIR4316, MIR548A2, MIR107, MIR326, UCP3, TP53TG5, CAPNS2, TCP10L,
MIR4451, MIR4672, SCARNA15, SLC4A5, ABHD16B, MIR205, MIR668, TIAM2, MIR4648, LINC01599, SNORA32, SEMA4D, IGBP1P1, PRINS, MIR1193, MIR374C, MEG8, CD37, CSNK1G2-AS1, RPL13P5, MAB21L2, SPON2, MIR3130-1, PCDHGC5, LINC00294,
LOC100130705, C6orf163, IFNE, CRYGS, SPACDR, MIR877, TMED10P1, SPDYE1, SNORA10, MIR769, SNORD119, LOC728024, MGAT5, RAPH1, SLC51B, SNORD114-25, PRO0611, MIR4804, SNORD15B, IFNK, MIR3194, SNORD11B, MIR410, LOC440300, SNORD116-6,
KAT14, MIR21, SLITRK3, MIR1228, SCARNA8, MIR4671, MIR4484, MYO1G, ZMYM3, MIR1185-2, MIR3186, ITPRIP, MIR3936, HUS1B, MIR4304, OR10AD1, TAS2R19, ZNF534, YY2, LOC100506124, PCDHGB8P, MIR637, MIR569, SNORD31, MPHOSPH9,
MIR4653, SCARF1, SNORD116-28, FKSG29, MT1JP, RMDN2, STX6, ERAS, SNORD35A, MIR4730, LUC7L2, AURKAP1, MIR4659A, MIR4656, MIR641, MIR671, SNORA25, MIR938, SNORD58C, UTRN, DPRXP4, SNORD20, MIR5047, SNORD83A, SNORA66,
SLC2A9, DNAJB7, SNORA11B, MIR494, MIR485, SNORD42A, MIR32, OR2L8, SNORD45A, MIR1910, MIR568, DPH3P1, LOC100130872, SNORD66, MIR4511, LOC727896, SNORD34, SNORA55, GPR146, ANP32A-IT1, GABRR2, EPCIP-AS1, LOC646214, MIR26A2, SLC28A2,
SOAT2, HPR, RNF183, DSTNP2, MIR135A1, DQX1, MIR545, FLJ12825, LOC283440, TOP1P1, MIR4263, MIR1343, RNF113B, VSIG8, SNORA67, MKRN7P, FOXO3B, MIR4709, MIR496, SNORA4, SNORA37, SNORD114-1, POU5F2, TMPRSS5, GPR45,
SNORD97, MIR4654

Set: H3K36me3_Breast Myoepithelial Cells
